fatty acid metabolic process (GO:0006631)
Homo sapiens, miEAA, GO Annotations indirect mature

microRNAs (797):
hsa-let-7a-3p, hsa-let-7b-3p, hsa-let-7b-5p, hsa-let-7e-5p, hsa-let-7f-1-3p, hsa-miR-1-3p, hsa-miR-100-5p, hsa-miR-101-3p, hsa-miR-103a-2-5p, hsa-miR-105-5p, hsa-miR-106a-5p, hsa-miR-106b-5p, hsa-miR-10a-5p, hsa-miR-10b-5p, hsa-miR-1200, hsa-miR-1204, hsa-miR-1206, hsa-miR-122-3p, hsa-miR-1224-5p, hsa-miR-1226-3p, hsa-miR-1227-3p, hsa-miR-1229-3p, hsa-miR-122b-3p, hsa-miR-1231, hsa-miR-1233-5p,
hsa-miR-1234-3p, hsa-miR-1236-3p, hsa-miR-1236-5p, hsa-miR-124-3p, hsa-miR-1245b-3p, hsa-miR-1250-3p, hsa-miR-1257, hsa-miR-125a-5p, hsa-miR-125b-1-3p, hsa-miR-125b-5p, hsa-miR-1264, hsa-miR-1266-3p, hsa-miR-1268a, hsa-miR-1268b, hsa-miR-1270, hsa-miR-1271-3p, hsa-miR-1272, hsa-miR-1273h-5p, hsa-miR-1277-5p, hsa-miR-128-3p, hsa-miR-1281, hsa-miR-1282, hsa-miR-1285-3p, hsa-miR-1289, hsa-miR-129-5p,
hsa-miR-1293, hsa-miR-1297, hsa-miR-1298-5p, hsa-miR-1303, hsa-miR-1304-3p, hsa-miR-1304-5p, hsa-miR-130a-3p, hsa-miR-130b-3p, hsa-miR-130b-5p, hsa-miR-132-3p, hsa-miR-1322, hsa-miR-1324, hsa-miR-133a-3p, hsa-miR-1343-3p, hsa-miR-135b-3p, hsa-miR-138-2-3p, hsa-miR-138-5p, hsa-miR-139-5p, hsa-miR-142-3p, hsa-miR-142-5p, hsa-miR-143-3p, hsa-miR-144-3p, hsa-miR-145-3p, hsa-miR-1468-3p, hsa-miR-148b-3p,
hsa-miR-149-3p, hsa-miR-150-5p, hsa-miR-153-5p, hsa-miR-1538, hsa-miR-155-5p, hsa-miR-15a-3p, hsa-miR-15a-5p, hsa-miR-15b-3p, hsa-miR-15b-5p, hsa-miR-16-1-3p, hsa-miR-16-2-3p, hsa-miR-16-5p, hsa-miR-17-5p, hsa-miR-181a-5p, hsa-miR-181b-5p, hsa-miR-181c-5p, hsa-miR-181d-5p, hsa-miR-1827, hsa-miR-186-3p, hsa-miR-186-5p, hsa-miR-190a-3p, hsa-miR-1910-3p, hsa-miR-192-5p, hsa-miR-193b-3p, hsa-miR-193b-5p,
hsa-miR-194-3p, hsa-miR-194-5p, hsa-miR-195-3p, hsa-miR-195-5p, hsa-miR-196b-5p, hsa-miR-197-3p, hsa-miR-1972, hsa-miR-1976, hsa-miR-199a-3p, hsa-miR-199b-3p, hsa-miR-19a-3p, hsa-miR-19b-3p, hsa-miR-200a-5p, hsa-miR-200b-3p, hsa-miR-200b-5p, hsa-miR-200c-3p, hsa-miR-203b-3p, hsa-miR-204-5p, hsa-miR-205-3p, hsa-miR-205-5p, hsa-miR-20a-5p, hsa-miR-20b-5p, hsa-miR-21-3p, hsa-miR-21-5p, hsa-miR-211-3p,
hsa-miR-211-5p, hsa-miR-2110, hsa-miR-2114-5p, hsa-miR-212-3p, hsa-miR-212-5p, hsa-miR-214-5p, hsa-miR-215-5p, hsa-miR-216a-3p, hsa-miR-218-5p, hsa-miR-219b-3p, hsa-miR-221-3p, hsa-miR-222-3p, hsa-miR-222-5p, hsa-miR-223-3p, hsa-miR-223-5p, hsa-miR-2277-3p, hsa-miR-2355-5p, hsa-miR-23a-3p, hsa-miR-23a-5p, hsa-miR-23b-5p, hsa-miR-24-3p, hsa-miR-2467-3p, hsa-miR-25-3p, hsa-miR-26a-1-3p, hsa-miR-26a-5p,
hsa-miR-26b-5p, hsa-miR-27a-3p, hsa-miR-27b-3p, hsa-miR-27b-5p, hsa-miR-296-3p, hsa-miR-298, hsa-miR-299-3p, hsa-miR-29a-3p, hsa-miR-29b-2-5p, hsa-miR-300, hsa-miR-301a-3p, hsa-miR-301b-3p, hsa-miR-302a-3p, hsa-miR-302b-3p, hsa-miR-302c-3p, hsa-miR-302d-3p, hsa-miR-302e, hsa-miR-302f, hsa-miR-3064-3p, hsa-miR-3074-5p, hsa-miR-30a-5p, hsa-miR-30b-3p, hsa-miR-30b-5p, hsa-miR-30c-1-3p, hsa-miR-30c-2-3p,
hsa-miR-30c-5p, hsa-miR-30d-5p, hsa-miR-30e-5p, hsa-miR-31-5p, hsa-miR-3116, hsa-miR-3119, hsa-miR-3120-3p, hsa-miR-3120-5p, hsa-miR-3121-5p, hsa-miR-3123, hsa-miR-3127-5p, hsa-miR-3129-5p, hsa-miR-3130-3p, hsa-miR-3133, hsa-miR-3136-5p, hsa-miR-3147, hsa-miR-3148, hsa-miR-3153, hsa-miR-3154, hsa-miR-3160-3p, hsa-miR-3163, hsa-miR-3166, hsa-miR-3170, hsa-miR-3174, hsa-miR-3176,
hsa-miR-3182, hsa-miR-3183, hsa-miR-3185, hsa-miR-3187-3p, hsa-miR-3187-5p, hsa-miR-3190-3p, hsa-miR-3190-5p, hsa-miR-3191-5p, hsa-miR-3192-5p, hsa-miR-32-3p, hsa-miR-32-5p, hsa-miR-320a-3p, hsa-miR-323a-5p, hsa-miR-324-3p, hsa-miR-326, hsa-miR-329-5p, hsa-miR-330-5p, hsa-miR-331-3p, hsa-miR-335-5p, hsa-miR-338-5p, hsa-miR-33a-5p, hsa-miR-33b-5p, hsa-miR-340-3p, hsa-miR-340-5p, hsa-miR-342-3p,
hsa-miR-345-3p, hsa-miR-346, hsa-miR-34a-5p, hsa-miR-34b-3p, hsa-miR-3609, hsa-miR-3612, hsa-miR-3614-5p, hsa-miR-3622a-3p, hsa-miR-3622a-5p, hsa-miR-3622b-3p, hsa-miR-363-3p, hsa-miR-363-5p, hsa-miR-3658, hsa-miR-3662, hsa-miR-3664-3p, hsa-miR-3664-5p, hsa-miR-3665, hsa-miR-3666, hsa-miR-3667-3p, hsa-miR-3667-5p, hsa-miR-3668, hsa-miR-367-3p, hsa-miR-3670, hsa-miR-3672, hsa-miR-3674,
hsa-miR-3677-5p, hsa-miR-3679-3p, hsa-miR-3680-3p, hsa-miR-3680-5p, hsa-miR-3681-3p, hsa-miR-3688-3p, hsa-miR-3689a-3p, hsa-miR-3689b-3p, hsa-miR-3689c, hsa-miR-3689d, hsa-miR-369-3p, hsa-miR-370-3p, hsa-miR-3714, hsa-miR-372-3p, hsa-miR-373-3p, hsa-miR-374a-5p, hsa-miR-374b-5p, hsa-miR-374c-5p, hsa-miR-375-3p, hsa-miR-377-3p, hsa-miR-377-5p, hsa-miR-378a-3p, hsa-miR-379-3p, hsa-miR-381-3p, hsa-miR-3910,
hsa-miR-3915, hsa-miR-3918, hsa-miR-3922-3p, hsa-miR-3924, hsa-miR-3926, hsa-miR-3929, hsa-miR-3938, hsa-miR-3942-3p, hsa-miR-3942-5p, hsa-miR-3945, hsa-miR-3973, hsa-miR-3977, hsa-miR-410-3p, hsa-miR-411-3p, hsa-miR-423-3p, hsa-miR-424-5p, hsa-miR-425-3p, hsa-miR-4252, hsa-miR-4253, hsa-miR-4257, hsa-miR-4258, hsa-miR-4265, hsa-miR-4269, hsa-miR-4270, hsa-miR-4271,
hsa-miR-4272, hsa-miR-4277, hsa-miR-4279, hsa-miR-4281, hsa-miR-4284, hsa-miR-4286, hsa-miR-4288, hsa-miR-4289, hsa-miR-429, hsa-miR-4293, hsa-miR-4294, hsa-miR-4295, hsa-miR-4296, hsa-miR-4302, hsa-miR-4307, hsa-miR-4311, hsa-miR-4314, hsa-miR-4319, hsa-miR-432-3p, hsa-miR-4322, hsa-miR-4324, hsa-miR-4325, hsa-miR-4326, hsa-miR-4328, hsa-miR-4329,
hsa-miR-4421, hsa-miR-4425, hsa-miR-4433a-3p, hsa-miR-4433b-3p, hsa-miR-4435, hsa-miR-4437, hsa-miR-4438, hsa-miR-4439, hsa-miR-4441, hsa-miR-4465, hsa-miR-4474-3p, hsa-miR-4477a, hsa-miR-4478, hsa-miR-448, hsa-miR-4480, hsa-miR-4483, hsa-miR-4485-5p, hsa-miR-4487, hsa-miR-4495, hsa-miR-449b-3p, hsa-miR-450b-5p, hsa-miR-4513, hsa-miR-4514, hsa-miR-4517, hsa-miR-452-5p,
hsa-miR-4524a-3p, hsa-miR-4524b-3p, hsa-miR-4529-5p, hsa-miR-4534, hsa-miR-454-3p, hsa-miR-4540, hsa-miR-455-3p, hsa-miR-455-5p, hsa-miR-4640-5p, hsa-miR-4645-5p, hsa-miR-4648, hsa-miR-4649-3p, hsa-miR-4650-5p, hsa-miR-4653-3p, hsa-miR-4654, hsa-miR-4662a-3p, hsa-miR-4662a-5p, hsa-miR-4666a-3p, hsa-miR-4666b, hsa-miR-4668-3p, hsa-miR-4668-5p, hsa-miR-4671-3p, hsa-miR-4672, hsa-miR-4673, hsa-miR-4676-3p,
hsa-miR-4677-3p, hsa-miR-4679, hsa-miR-4680-5p, hsa-miR-4683, hsa-miR-4684-5p, hsa-miR-4685-5p, hsa-miR-4689, hsa-miR-4690-5p, hsa-miR-4691-5p, hsa-miR-4692, hsa-miR-4695-3p, hsa-miR-4695-5p, hsa-miR-4698, hsa-miR-4699-3p, hsa-miR-4700-3p, hsa-miR-4701-5p, hsa-miR-4703-5p, hsa-miR-4707-3p, hsa-miR-4708-5p, hsa-miR-4711-3p, hsa-miR-4715-3p, hsa-miR-4715-5p, hsa-miR-4716-5p, hsa-miR-4717-5p, hsa-miR-4719,
hsa-miR-4722-3p, hsa-miR-4722-5p, hsa-miR-4723-3p, hsa-miR-4725-3p, hsa-miR-4726-5p, hsa-miR-4728-5p, hsa-miR-4731-3p, hsa-miR-4731-5p, hsa-miR-4732-3p, hsa-miR-4736, hsa-miR-4740-3p, hsa-miR-4745-3p, hsa-miR-4746-3p, hsa-miR-4747-5p, hsa-miR-4751, hsa-miR-4752, hsa-miR-4755-3p, hsa-miR-4755-5p, hsa-miR-4757-5p, hsa-miR-4764-5p, hsa-miR-4768-3p, hsa-miR-4768-5p, hsa-miR-4769-5p, hsa-miR-4770, hsa-miR-4772-3p,
hsa-miR-4774-3p, hsa-miR-4775, hsa-miR-4781-3p, hsa-miR-4785, hsa-miR-4786-5p, hsa-miR-4789-3p, hsa-miR-4790-3p, hsa-miR-4793-3p, hsa-miR-4796-3p, hsa-miR-4798-3p, hsa-miR-4801, hsa-miR-4802-3p, hsa-miR-484, hsa-miR-485-5p, hsa-miR-486-3p, hsa-miR-486-5p, hsa-miR-490-3p, hsa-miR-492, hsa-miR-495-3p, hsa-miR-495-5p, hsa-miR-497-5p, hsa-miR-498-5p, hsa-miR-499a-3p, hsa-miR-499b-3p, hsa-miR-5001-3p,
hsa-miR-5002-5p, hsa-miR-5004-5p, hsa-miR-5006-3p, hsa-miR-5009-3p, hsa-miR-501-3p, hsa-miR-5010-3p, hsa-miR-5011-5p, hsa-miR-502-3p, hsa-miR-506-3p, hsa-miR-506-5p, hsa-miR-507, hsa-miR-508-5p, hsa-miR-5087, hsa-miR-5088-5p, hsa-miR-5089-5p, hsa-miR-5093, hsa-miR-510-5p, hsa-miR-5100, hsa-miR-511-3p, hsa-miR-512-3p, hsa-miR-512-5p, hsa-miR-513a-5p, hsa-miR-513b-5p, hsa-miR-5186, hsa-miR-5187-5p,
hsa-miR-5189-5p, hsa-miR-518a-5p, hsa-miR-518c-5p, hsa-miR-5193, hsa-miR-5196-5p, hsa-miR-519a-3p, hsa-miR-519b-3p, hsa-miR-519c-3p, hsa-miR-519d-3p, hsa-miR-520a-3p, hsa-miR-520b-3p, hsa-miR-520c-3p, hsa-miR-520d-3p, hsa-miR-520e-3p, hsa-miR-520g-3p, hsa-miR-520h, hsa-miR-526b-3p, hsa-miR-527, hsa-miR-532-5p, hsa-miR-541-3p, hsa-miR-542-3p, hsa-miR-544a, hsa-miR-544b, hsa-miR-545-3p, hsa-miR-548a-5p,
hsa-miR-548ab, hsa-miR-548ac, hsa-miR-548ad-5p, hsa-miR-548ae-3p, hsa-miR-548ae-5p, hsa-miR-548ah-3p, hsa-miR-548ah-5p, hsa-miR-548aj-3p, hsa-miR-548aj-5p, hsa-miR-548ak, hsa-miR-548am-3p, hsa-miR-548am-5p, hsa-miR-548an, hsa-miR-548ap-5p, hsa-miR-548aq-3p, hsa-miR-548aq-5p, hsa-miR-548ar-5p, hsa-miR-548as-5p, hsa-miR-548au-5p, hsa-miR-548av-5p, hsa-miR-548aw, hsa-miR-548ay-5p, hsa-miR-548az-5p, hsa-miR-548b-5p, hsa-miR-548bb-3p,
hsa-miR-548bb-5p, hsa-miR-548c-3p, hsa-miR-548c-5p, hsa-miR-548d-3p, hsa-miR-548d-5p, hsa-miR-548e-5p, hsa-miR-548f-5p, hsa-miR-548g-5p, hsa-miR-548h-3p, hsa-miR-548h-5p, hsa-miR-548i, hsa-miR-548j-3p, hsa-miR-548j-5p, hsa-miR-548k, hsa-miR-548l, hsa-miR-548o-5p, hsa-miR-548s, hsa-miR-548t-5p, hsa-miR-548v, hsa-miR-548w, hsa-miR-548x-3p, hsa-miR-548x-5p, hsa-miR-548y, hsa-miR-548z, hsa-miR-550a-3-5p,
hsa-miR-550a-5p, hsa-miR-550b-2-5p, hsa-miR-551b-5p, hsa-miR-552-3p, hsa-miR-555, hsa-miR-557, hsa-miR-5571-5p, hsa-miR-558, hsa-miR-5580-3p, hsa-miR-5581-3p, hsa-miR-5582-3p, hsa-miR-5582-5p, hsa-miR-5586-3p, hsa-miR-5589-5p, hsa-miR-559, hsa-miR-5590-3p, hsa-miR-561-3p, hsa-miR-562, hsa-miR-564, hsa-miR-568, hsa-miR-5688, hsa-miR-5690, hsa-miR-5692b, hsa-miR-5692c, hsa-miR-5694,
hsa-miR-5697, hsa-miR-5699-3p, hsa-miR-5704, hsa-miR-5707, hsa-miR-571, hsa-miR-574-5p, hsa-miR-578, hsa-miR-580-5p, hsa-miR-582-5p, hsa-miR-584-3p, hsa-miR-586, hsa-miR-588, hsa-miR-590-3p, hsa-miR-590-5p, hsa-miR-599, hsa-miR-605-5p, hsa-miR-6073, hsa-miR-6077, hsa-miR-6078, hsa-miR-6086, hsa-miR-6088, hsa-miR-612, hsa-miR-6134, hsa-miR-615-3p, hsa-miR-619-5p,
hsa-miR-620, hsa-miR-623, hsa-miR-627-3p, hsa-miR-628-5p, hsa-miR-632, hsa-miR-633, hsa-miR-644a, hsa-miR-645, hsa-miR-6499-3p, hsa-miR-650, hsa-miR-6500-3p, hsa-miR-6504-3p, hsa-miR-6506-5p, hsa-miR-6507-5p, hsa-miR-6511a-3p, hsa-miR-6511a-5p, hsa-miR-6511b-3p, hsa-miR-6512-3p, hsa-miR-6514-3p, hsa-miR-6514-5p, hsa-miR-6515-3p, hsa-miR-6516-3p, hsa-miR-6516-5p, hsa-miR-654-5p, hsa-miR-655-3p,
hsa-miR-655-5p, hsa-miR-659-3p, hsa-miR-660-3p, hsa-miR-661, hsa-miR-665, hsa-miR-670-3p, hsa-miR-670-5p, hsa-miR-6715a-3p, hsa-miR-6715b-3p, hsa-miR-6715b-5p, hsa-miR-6716-5p, hsa-miR-6717-5p, hsa-miR-6720-3p, hsa-miR-6720-5p, hsa-miR-6721-5p, hsa-miR-6727-3p, hsa-miR-6728-5p, hsa-miR-6729-3p, hsa-miR-6733-5p, hsa-miR-6736-3p, hsa-miR-6738-3p, hsa-miR-6739-5p, hsa-miR-6740-3p, hsa-miR-6741-5p, hsa-miR-6742-3p,
hsa-miR-6744-3p, hsa-miR-6745, hsa-miR-6746-5p, hsa-miR-6747-3p, hsa-miR-6748-5p, hsa-miR-6749-3p, hsa-miR-6754-5p, hsa-miR-6756-5p, hsa-miR-6757-5p, hsa-miR-6758-3p, hsa-miR-6764-3p, hsa-miR-6766-5p, hsa-miR-6767-3p, hsa-miR-6768-5p, hsa-miR-6769a-5p, hsa-miR-6769b-3p, hsa-miR-6769b-5p, hsa-miR-6771-3p, hsa-miR-6771-5p, hsa-miR-6776-5p, hsa-miR-6778-3p, hsa-miR-6778-5p, hsa-miR-6779-5p, hsa-miR-6780a-5p, hsa-miR-6780b-5p,
hsa-miR-6781-5p, hsa-miR-6783-3p, hsa-miR-6785-5p, hsa-miR-6788-5p, hsa-miR-6789-3p, hsa-miR-6791-3p, hsa-miR-6792-3p, hsa-miR-6799-5p, hsa-miR-6801-5p, hsa-miR-6806-5p, hsa-miR-6807-5p, hsa-miR-6808-5p, hsa-miR-6809-3p, hsa-miR-6811-3p, hsa-miR-6814-5p, hsa-miR-6815-3p, hsa-miR-6817-3p, hsa-miR-6824-3p, hsa-miR-6827-3p, hsa-miR-6829-3p, hsa-miR-6832-3p, hsa-miR-6833-3p, hsa-miR-6833-5p, hsa-miR-6836-3p, hsa-miR-6837-5p,
hsa-miR-6838-3p, hsa-miR-6838-5p, hsa-miR-6840-3p, hsa-miR-6847-3p, hsa-miR-6849-3p, hsa-miR-6851-5p, hsa-miR-6852-5p, hsa-miR-6855-3p, hsa-miR-6855-5p, hsa-miR-6857-3p, hsa-miR-6858-5p, hsa-miR-6860, hsa-miR-6861-5p, hsa-miR-6862-5p, hsa-miR-6864-3p, hsa-miR-6867-5p, hsa-miR-6869-3p, hsa-miR-6869-5p, hsa-miR-6872-3p, hsa-miR-6873-3p, hsa-miR-6877-5p, hsa-miR-6878-3p, hsa-miR-6880-5p, hsa-miR-6883-5p, hsa-miR-6884-5p,
hsa-miR-6885-3p, hsa-miR-6888-3p, hsa-miR-6889-3p, hsa-miR-6890-3p, hsa-miR-6892-3p, hsa-miR-6893-3p, hsa-miR-6893-5p, hsa-miR-6895-5p, hsa-miR-7-1-3p, hsa-miR-7-2-3p, hsa-miR-7-5p, hsa-miR-7106-5p, hsa-miR-7107-5p, hsa-miR-7108-5p, hsa-miR-7113-5p, hsa-miR-7151-3p, hsa-miR-7151-5p, hsa-miR-7152-5p, hsa-miR-7153-3p, hsa-miR-7155-5p, hsa-miR-7156-3p, hsa-miR-7158-3p, hsa-miR-7158-5p, hsa-miR-7160-5p, hsa-miR-7161-3p,
hsa-miR-7162-3p, hsa-miR-744-5p, hsa-miR-7515, hsa-miR-759, hsa-miR-760, hsa-miR-764, hsa-miR-766-3p, hsa-miR-767-5p, hsa-miR-769-5p, hsa-miR-7703, hsa-miR-7845-5p, hsa-miR-7851-3p, hsa-miR-7853-5p, hsa-miR-7977, hsa-miR-8053, hsa-miR-8054, hsa-miR-8055, hsa-miR-8057, hsa-miR-8063, hsa-miR-8064, hsa-miR-8066, hsa-miR-8082, hsa-miR-8084, hsa-miR-8086, hsa-miR-8485,
hsa-miR-873-3p, hsa-miR-873-5p, hsa-miR-876-3p, hsa-miR-877-3p, hsa-miR-887-5p, hsa-miR-890, hsa-miR-892c-3p, hsa-miR-892c-5p, hsa-miR-9-5p, hsa-miR-92a-2-5p, hsa-miR-92a-3p, hsa-miR-92b-3p, hsa-miR-93-3p, hsa-miR-93-5p, hsa-miR-936, hsa-miR-939-3p, hsa-miR-940, hsa-miR-942-5p, hsa-miR-95-5p, hsa-miR-9500, hsa-miR-96-3p, hsa-miR-98-3p
